Organism: Danio rerio
Source: Alliance of Genome Resources curated wild-type expression
Aspect: zebrafish anatomy

Genes expressed here (6):
- cd209 (CD209 molecule): (Adult, immunohistochemistry) PMID:25445909
- cd74a (CD74 molecule, major histocompatibility complex, class II invariant chain a): (Adult, western) PMID:25445909; (Adult, immunohistochemistry) PMID:25445909
- cd83 (CD83 molecule): (Adult, immunohistochemistry) PMID:25445909
- cd86 (CD86 molecule): (Adult, immunohistochemistry) PMID:25445909
- csf1ra (colony stimulating factor 1 receptor, a): (Adult, western) PMID:25445909
- il12ba (interleukin 12Ba): (Adult, western) PMID:25445909

Structure: dendritic cell
A cell of hematopoietic origin, typically resident in particular tissues, specialized in the uptake, processing, and transport of antigens to lymph nodes for the purpose of stimulating an immune response via T cell activation.
Identifier: ZFA:0009209
Parent terms: is a professional antigen presenting cell
